Organism: Homo sapiens
Source: singleCellBase
Tissue: Vascularized and functional brain organoid

Markers, PMID 32401820 (3):
NEUROD2, SLA, NEUROD6

Markers, PMID 32401820 (1):
CRABP1

Markers, PMID 32401820 (4):
GAD1, DLX5, DCX, GAD2

Cell type: Neural cells, Vascularized and functional brain organoid
Subtypes: Excitatory neurons; Immature neurons; Interneurons
Papers: Vascularized Human cortical organoids (vOrganoids) model cortical development in vivo
